Organism: Homo sapiens
Source: Harmonizome dataset GWAS Catalog SNP-Phenotype Associations
Set type: phenotype
Association: gene-phenotype associations by manual GWAS curation
Measurement: genetic association by data aggregation from genome-wide association and other genetic association studies

Genes (7):
RORA EIF3F GPHN CDH13 LOC101929475 GRM8 LOC101927616

Set: Depression (quantitative trait)
Link: https://www.ebi.ac.uk/gwas/search?query=Depression (quantitative trait)
